# MCRS1

Organism: Homo sapiens
Source: miEAA, NPInter precursor

microRNAs (2):
- hsa-mir-6838
- hsa-mir-320a
